Disease: candidiasis
Species: Danio rerio
Database: Alliance of Genome Resources disease annotations
Description: An opportunistic mycosis that involves fungal infection of the mouth, throat, skin, scalp, vagina, fingers, nails, bronchi, lungs, heart and brain by Candida species, of which Candida albicans is the most common. Systemic Candida infections are usually confined to severely immunocompromised persons.
Identifier: DOID:1508
Synonyms: candidiases; disseminated candidiasis; moniliases; moniliasis
Parent terms: is a opportunistic mycosis
Child terms with annotated genes: chronic mucocutaneous candidiasis (11); vulvovaginal candidiasis (7)
Evidence codes: IEA electronic annotation

Associated genes (55):
- arpc5a (actin related protein 2/3 complex, subunit 5A): implicated via orthology, IEA based on Arpc5 (Dme)
- zgc:56095 (zgc:56095): implicated via orthology, IEA based on Fer3HCH (Dme)
- arf6b (ARF GTPase 6b): implicated via orthology, IEA based on Arf6 (Dme)
- smap2 (small ArfGAP2): implicated via orthology, IEA based on CG8243 (Dme)
- eif4eb (eukaryotic translation initiation factor 4eb): implicated via orthology, IEA based on eIF4E4 (Dme)
- eif4e1b (eukaryotic translation initiation factor 4E family member 1B): implicated via orthology, IEA based on eIF4E4 (Dme)
- hhex (hematopoietically expressed homeobox): implicated via orthology, IEA based on HHEX (Dme)
- smarce1 (SWI/SNF related BAF chromatin remodeling complex subunit E1): implicated via orthology, IEA based on Bap111 (Dme)
- fut9b.5 (fucosyltransferase 9b, tandem duplicate 5): implicated via orthology, IEA based on FutA (Dme)
- chia.2 (chitinase, acidic.2): implicated via orthology, IEA based on CHIT1 (Hsa)
- cct2 (chaperonin containing TCP1, subunit 2 (beta)): implicated via orthology, IEA based on CCT2 (Dme)
- fthl28 (ferritin, heavy polypeptide-like 28): implicated via orthology, IEA based on Fer3HCH (Dme)
- fut9b.3 (fucosyltransferase 9b, tandem duplicate 3): implicated via orthology, IEA based on FutA (Dme)
- arpc5la (actin related protein 2/3 complex subunit 5 like a): implicated via orthology, IEA based on Arpc5 (Dme)
- chia.1 (chitinase, acidic.1): implicated via orthology, IEA based on CHIT1 (Hsa)
- arf6a (ARF GTPase 6a): implicated via orthology, IEA based on Arf6 (Dme)
- prkd2 (protein kinase D2): implicated via orthology, IEA based on PKD (Dme)
- prkd4 (protein kinase D4): implicated via orthology, IEA based on PKD (Dme)
- chia.4 (chitinase, acidic.4): implicated via orthology, IEA based on CHIT1 (Hsa)
- chia.3 (chitinase, acidic.3): implicated via orthology, IEA based on CHIT1 (Hsa)
- anp32e (acidic nuclear phosphoprotein 32 family member E): implicated via orthology, IEA based on Mapmodulin (Dme)
- arpc5b (actin related protein 2/3 complex, subunit 5B): implicated via orthology, IEA based on Arpc5 (Dme)
- fthl29 (ferritin, heavy polypeptide-like 29): implicated via orthology, IEA based on Fer3HCH (Dme)
- ubxn4 (UBX domain protein 4): implicated via orthology, IEA based on CG8042 (Dme)
- ptx3b (pentraxin 3, long b): implicated via orthology, IEA based on PTX3 (Hsa)
- zmp:0000001132 (zmp:0000001132): implicated via orthology, IEA based on FutA (Dme)
- fthl27 (ferritin, heavy polypeptide-like 27): implicated via orthology, IEA based on Fer3HCH (Dme)
- sdhaf4 (succinate dehydrogenase complex assembly factor 4): implicated via orthology, IEA based on Sirup (Dme)
- fut9b.1 (fucosyltransferase 9b, tandem duplicate 1): implicated via orthology, IEA based on FutA (Dme)
- arpc5lb (actin related protein 2/3 complex subunit 5 like b): implicated via orthology, IEA based on Arpc5 (Dme)
- fut9d (fucosyltransferase 9d): implicated via orthology, IEA based on FutA (Dme)
- trmt6 (tRNA methyltransferase 6 non-catalytic subunit): implicated via orthology, IEA based on Trmt6 (Dme)
- fut9b.2 (fucosyltransferase 9b, tandem duplicate 2): implicated via orthology, IEA based on FutA (Dme)
- fut7 (fucosyltransferase 7 (alpha (1,3) fucosyltransferase)): implicated via orthology, IEA based on FutA (Dme)
- fut9a (fucosyltransferase 9a): implicated via orthology, IEA based on FutA (Dme)
- eif4ea (eukaryotic translation initiation factor 4ea): implicated via orthology, IEA based on eIF4E4 (Dme)
- eif4e1c (eukaryotic translation initiation factor 4E family member 1c): implicated via orthology, IEA based on eIF4E4 (Dme)
- anp32a (acidic nuclear phosphoprotein 32 family member A): implicated via orthology, IEA based on Mapmodulin (Dme)
- prkd3 (protein kinase D3): implicated via orthology, IEA based on PKD (Dme)
- dhx36 (DEAH-box helicase 36): implicated via orthology, IEA based on Rhau (Dme)
- rragca (Ras-related GTP binding Ca): implicated via orthology, IEA based on RagC-D (Dme)
- si:ch1073-440p11.2 (si:ch1073-440p11.2): implicated via orthology, IEA based on FutA (Dme)
- ft2 (alpha(1,3)fucosyltransferase gene 2): implicated via orthology, IEA based on FutA (Dme)
- sec13 (SEC13 homolog, nuclear pore and COPII coat complex component): implicated via orthology, IEA based on Sec13 (Dme)
- eloa (elongin A): implicated via orthology, IEA based on EloA (Dme)
- fut9b.4 (fucosyltransferase 9b, tandem duplicate 4): implicated via orthology, IEA based on FutA (Dme)
- zgc:165582 (zgc:165582): implicated via orthology, IEA based on FutA (Dme)
- zgc:173594 (zgc:173594): implicated via orthology, IEA based on Fer3HCH (Dme)
- nup43 (nucleoporin 43): implicated via orthology, IEA based on Nup43 (Dme)
- fth1b (ferritin heavy chain 1b): implicated via orthology, IEA based on Fer3HCH (Dme)
- skp1 (S-phase kinase-associated protein 1): implicated via orthology, IEA based on SkpB (Dme)
- smap1 (small ArfGAP 1): implicated via orthology, IEA based on CG8243 (Dme)
- fth1a (ferritin heavy chain 1a): implicated via orthology, IEA based on Fer3HCH (Dme)
- ptx3a (pentraxin 3, long a): implicated via orthology, IEA based on PTX3 (Hsa)
- chia.5 (chitinase, acidic.5): implicated via orthology, IEA based on CHIT1 (Hsa)

Further genes annotated to more specific terms (18):
il17rc, hbl4, cxcl8b.1, il17a/f3, mapk8a, stat1b, stat1a, mapk8b, traf3ip2b, wu:fl23c11, il17ra1a, hbl1, mbl2, cxcl8a, hbl2, il17a/f1, traf3ip2a, cxcl8b.3
